positive regulation of glutamate neurotransmitter secretion in response to membrane depolarization
Mus musculus, Gene Ontology annotations

Any process that activates or increases the frequency, rate or extent of glutamate secretion in response to membrane depolarization, where glutamate acts as a neurotransmitter.

Identifier: GO:0061646
Parent terms: is a cellular response to stimulus; is a positive regulation of glutamate secretion, neurotransmission
Aspect: biological process
Evidence codes: IMP mutant phenotype; ISO sequence orthology

Genes annotated directly (2):
- Dtnbp1 (dystrobrevin binding protein 1): involved in, ISO
- Rab3gap1 (RAB3 GTPase activating protein subunit 1): involved in, IMP (occurs in cerebral cortex) PMID:16782817
